Organism: Homo sapiens
Source: MSigDB 2026.2.Hs, GO biological process

Members (272):
ACTN4, ADAM23, ADCYAP1R1, AFG3L2, AGT, AKAP5, AKAP6, AKAP7, AMIGO1, ANK2, ANK3, ANO6, APLNR, ASPH, ATP1A2, ATP1B1, ATP1B2, ATP1B3, ATP2A1, ATP2B4, ATPSCKMT, BDKRB1, BIN1, BPIFA1, CACNA1C,
CACNA1D, CACNA1F, CACNA2D1, CACNB1, CACNB2, CACNB3, CACNG1, CACNG6, CALCA, CALHM1, CALM1, CALM2, CALM3, CALML3, CAMK2D, CAPN3, CASQ1, CASQ2, CAV1, CAV3, CBARP, CD19, CD4, CD63, CEMIP,
CHP1, CLIC2, COMMD1, CRACR2A, CRBN, CRHR1, CTSS, CX3CL1, CXCL10, CXCL11, CXCL9, CXCR3, DHRS7C, DIAPH1, DLG1, DMD, DMXL2, DPP10, DPP6, DRD1, EDN1, EDNRA, EPO, F2, F2R,
F2RL3, FGF12, FGF13, FHL1, FKBP1A, FKBP1B, FKBP1C, FLNA, FMR1, FXYD1, FXYD2, FXYD3, FXYD4, FXYD5, FXYD6, FXYD6P3, FXYD7, FYN, G6PD, GNB2, GOPC, GPER1, GPR35, GRIA1, GRIN1,
GRIN2A, GRIN2B, GRIN2C, GRIN2D, GRM6, GSTM2, GSTO1, HAMP, HEPH, HRC, IFNG, IL13, ISCU, ITGB3, JPH1, JPH2, JPH3, JPH4, KCNAB1, KCNAB2, KCNAB3, KCNC1, KCNC2, KCNE1, KCNE2,
KCNE3, KCNE5, KCNG1, KCNG3, KCNG4, KCNH2, KCNIP1, KCNIP2, KCNIP3, KCNIP4, KCNJ1, KCNJ2, KCNK16, KCNN2, KCNN4, KCNQ1, KCNRG, KCNS1, KCNS2, KCNS3, KISS1R, LACRT, LCN2, LGI1, LRRC26,
LRRC38, LRRC52, LRRC55, LYN, MCUB, MIR1-1, MIR103A1, MIR133A1, MIR192, MIR200C, MIR208A, MIR208B, MIR21, MIR210, MIR212, MIR24-1, MIR26A1, MIR29B1, MIR30D, MIR328, MIR448, MIR499A, MIR93, MMP9, MS4A1,
NEDD4, NEDD4L, NEK4, NIPSNAP2, NOS1, NOS1AP, NPPA, NPSR1, NRBP1, NRBP2, NTSR1, OPRK1, OSR1, OXSR1, P2RX1, P2RX2, P2RX3, P2RX4, P2RX5, P2RX7, P2RY6, PCSK9, PDE4B, PDE4D, PDPK1,
PLA2G1B, PLCG1, PLN, PML, PPP3CA, PPP3CB, PPP3CC, PPP3R1, PPP3R2, PRKACA, PRKCE, PRNP, PSEN2, PTK2B, PTPN3, RANGRF, RGS4, RGS9, RYR2, SCN10A, SCN1B, SCN5A, SELENON, SESTD1, SLC26A5,
SLC30A1, SLC31A2, SLC8A1, SLMAP, SLN, SNCA, SNTA1, SPG7, SPHK2, SRI, STAC, STAC2, STAC3, STIM1, STIM2, STIMATE, STK39, STOM, SUMO1, TCAF1, TCAF2, TESC, TGFB1, THY1, TLR9,
TMBIM6, TMEM38A, TMEM38B, TOR2A, TRDN, TRPC1, TRPC3, TRPC6, UBASH3B, UBQLN1, UBR3, UCP2, UTRN, VDAC1, WNK1, WNK2, WNK3, WNK4, WWP2, XCL1, YWHAE, YWHAQ

Gene list: GOBP_REGULATION_OF_MONOATOMIC_ION_TRANSMEMBRANE_TRANSPORT
regulation of monoatomic ion transmembrane transport
Exact source: GO:0034765
